Relations of Homo sapiens PIP5K1P1 in MSigDB transcription factor motif sets, through Pathway Commons

PIP5K1P1 has its expression controlled by FOXF2; HSF1; HSF2.